myosin filament
Homo sapiens, miEAA, miRPathDB GO Cellular component mature

microRNAs (3):
- hsa-miR-5196-5p
- hsa-miR-23a-3p
- hsa-miR-4747-5p
